Organism: Saccharomyces cerevisiae S288C
Source: Saccharomyces Genome Database phenotype annotations

Genes whose perturbation gives this phenotype (1):
- ERG28 (Erg28p): reduction of function, classical genetics, 4α-methyl-zymosterol, a 3-hydroxysterol and ergosterol precursor accumulates in the mutant PMID:29319811

Phenotype: chemical compound accumulation: increased (4alpha-methylzymosterol)
Parent terms: is a chemical compound accumulation: increased
